SPATC1 (Homo sapiens): relations recorded in MSigDB transcription factor motif sets

SPATC1 has its expression controlled by ATF1; DDIT3; ESRRA; TP53.